# positive regulation of protein localization to cilium

Organism: Bos taurus
Source: Gene Ontology annotations
Aspect: biological process
Evidence codes: IBA biological aspect of ancestor; IEA electronic annotation; IMP mutant phenotype; ISS sequence or structural similarity

Any process that activates or increases the frequency, rate or extent of protein localization to cilium.

Genes annotated directly (6):
- CCDC88A (coiled-coil domain containing 88A): involved in, IEA
- CROCC (ciliary rootlet coiled-coil, rootletin): involved in, IEA
- DRC4 (dynein regulatory complex subunit 4): involved in, ISS
- ENTR1 (endosome associated trafficking regulator 1): involved in, ISS; IBA
- GRK2 (G protein-coupled receptor kinase 2): involved in, IMP PMID:21659505
- GSK3B (glycogen synthase kinase 3 beta): involved in, IEA

Further genes annotated to more specific terms (1):
- EFCAB7 (EF-hand calcium binding domain 7)

Identifier: GO:1903566
Synonyms: up regulation of protein localization to cilium; up-regulation of protein localization to cilium; upregulation of protein localization to cilium
Parent terms: is a regulation of protein localization to cilium; is a positive regulation of protein localization
Regulates: positively regulates protein localization to cilium
Child terms with annotated genes: positive regulation of protein localization to ciliary membrane (1)
